Organism: Homo sapiens
Source: Rat Genome Database disease ontology annotations
Evidence codes: EXP inferred from experiment; IAGP association of genotype and phenotype; IEP expression pattern

Genes annotated directly (7):
- APC (APC regulator of Wnt signaling pathway): IAGP from ClinVar PMID:10051640
- BRAF (B-Raf proto-oncogene, serine/threonine kinase): EXP from CTD PMID:24413733
- CTNNB1 (catenin beta 1): EXP from CTD PMID:24413733
- NF1 (neurofibromin 1): IAGP from ClinVar PMID:25741868
- PDGFRA (platelet derived growth factor receptor alpha): disease progression, IEP PMID:20190664
- PTCH1 (patched 1): IAGP from ClinVar PMID:25741868
- TSC1 (TSC complex subunit 1): IAGP from ClinVar PMID:22161988

Further genes annotated to more specific terms (1):
CREBBP

Disease: craniopharyngioma
A benign pituitary-region neoplasm that originates from Rathke's pouch. The two major histologic and clinical subtypes are adamantinous (or classical) craniopharyngioma and papillary craniopharyngioma. The adamantinous form presents in children and adolescents as an expanding cystic lesion in the pituitary region. The cystic cavity is filled with a black viscous substance and histologically the tumor is composed of adamantinomatous epithelium and areas of calcification and necrosis. Papillary craniopharyngiomas occur in adults, and histologically feature a squamous epithelium with papillations. (From Joynt, Clinical Neurology, 1998, Ch14, p50)
Identifier: DOID:3840
Synonyms: adult craniopharyngioma; adult craniopharyngiomas; Child Craniopharyngioma; Child Craniopharyngiomas; Craniopharyngiomas; neoplasm of Rathke's pouch
Parent terms: is a central nervous system benign neoplasm; is a neuroectodermal tumor
Child terms with annotated genes: adamantinous craniopharyngioma (2)
